Organism: Mus musculus
Source: Enrichr library CellMarker 2024
Set type: marker genes of a cell type
Resource: http://bio-bigdata.hrbmu.edu.cn/CellMarker/

Genes (16):
- Tagln (transgelin)
- Myh7b (myosin, heavy chain 7B, cardiac muscle, beta)
- Myh2 (myosin, heavy polypeptide 2, skeletal muscle, adult)
- Smtn (smoothelin)
- Myh13 (myosin, heavy polypeptide 13, skeletal muscle)
- Myh11 (myosin, heavy polypeptide 11, smooth muscle)
- Myh4 (myosin, heavy polypeptide 4, skeletal muscle)
- Myh9 (myosin, heavy polypeptide 9, non-muscle)
- Myh1 (myosin, heavy polypeptide 1, skeletal muscle, adult)
- Mylk (myosin, light polypeptide kinase)
- Myh7 (myosin, heavy polypeptide 7, cardiac muscle, beta)
- Myh6 (myosin, heavy polypeptide 6, cardiac muscle, alpha)
- Myh3 (myosin, heavy polypeptide 3, skeletal muscle, embryonic)
- Myh10 (myosin, heavy polypeptide 10, non-muscle)
- Vcl (vinculin)
- Des (desmin)

Set: Contractile Smooth Muscle Cell Aorta Mouse
